Organism: Mus musculus
Source: Alliance of Genome Resources curated wild-type expression
Aspect: anatomical structure

Genes expressed here (4):
- B3galt2 (UDP-Gal:betaGlcNAc beta 1,3-galactosyltransferase, polypeptide 2): (TS28, knock-in reporter)
- Gabbr1 (gamma-aminobutyric acid type B receptor subunit 1): (TS28, knock-in reporter)
- Efemp2 (epidermal growth factor-containing fibulin-like extracellular matrix protein 2): (TS28, knock-in reporter)
- Ackr4 (atypical chemokine receptor 4): (TS28, knock-in reporter)

Structure: os penis
The os penis (TS:28-28). Bone and cartilage located in the centre of the glans penis, dorsal to the penile urethra. The os penis is ~3.8mm long (although its size is variable) and overlaps the proximal end of the MUMP, located from the MUMP ridge groove to the junction of the glans penis and body of the penis. Comprised of proximal hyaline cartilage of os penis (proximally), which undergoes calcification to form the bone of os penis, distally, at ~6 months age.
Identifier: EMAPA:29769
Parent terms: part of glans penis
